Set: TCR Signaling Pathway(Homo sapiens)
Species: Homo sapiens
Database: Harmonizome dataset WikiPathways Pathways 2014
Link: http://www.wikipathways.org/instance/WP69_r79955
Set type: pathway

Genes (89):
- VAV3 (vav guanine nucleotide exchange factor 3)
- IL9 (interleukin 9)
- IKBKG (inhibitor of nuclear factor kappa B kinase regulatory subunit gamma)
- BCL10 (BCL10 immune signaling adaptor)
- PDPK1 (3-phosphoinositide dependent protein kinase 1)
- SOS1 (SOS Ras/Rac guanine nucleotide exchange factor 1)
- HRAS (HRas proto-oncogene, GTPase)
- FAS (Fas cell surface death receptor)
- CRKL (CRK like proto-oncogene, adaptor protein)
- ITK (IL2 inducible T cell kinase)
- CBL (Cbl proto-oncogene)
- NFKBIA (NFKB inhibitor alpha)
- CD3E (CD3 epsilon subunit of T-cell receptor complex)
- FOS (Fos proto-oncogene, AP-1 transcription factor subunit)
- TNFRSF9 (TNF receptor superfamily member 9)
- CRK (CRK proto-oncogene, adaptor protein)
- LHB (luteinizing hormone subunit beta)
- IL15RA (interleukin 15 receptor subunit alpha)
- CD8A (CD8 subunit alpha)
- AKT1 (AKT serine/threonine kinase 1)
- MAPK3 (mitogen-activated protein kinase 3)
- IL1B (interleukin 1 beta)
- SHC1 (SHC adaptor protein 1)
- PRKCD (protein kinase C delta)
- CREB1 (cAMP responsive element binding protein 1)
- GRB2 (growth factor receptor bound protein 2)
- SH2B3 (SH2B adaptor protein 3)
- IL1A (interleukin 1 alpha)
- ZAP70 (zeta chain of T cell receptor associated protein kinase 70)
- OPRM1 (opioid receptor mu 1)
- SKAP1 (src kinase associated phosphoprotein 1)
- CD83 (CD83 molecule)
- PIK3R2 (phosphoinositide-3-kinase regulatory subunit 2)
- CD4 (CD4 molecule)
- MAPK14 (mitogen-activated protein kinase 14)
- TGFB1 (transforming growth factor beta 1)
- MALT1 (MALT1 paracaspase)
- GAB2 (GRB2 associated binding protein 2)
- LCP2 (lymphocyte cytosolic protein 2)
- TRAF6 (TNF receptor associated factor 6)
- JUN (Jun proto-oncogene, AP-1 transcription factor subunit)
- RAF1 (Raf-1 proto-oncogene, serine/threonine kinase)
- FYB1 (FYN binding protein 1)
- MAP2K1 (mitogen-activated protein kinase kinase 1)
- MAP2K2 (mitogen-activated protein kinase kinase 2)
- DBNL (drebrin like)
- MAPK9 (mitogen-activated protein kinase 9)
- MAP3K7 (mitogen-activated protein kinase kinase kinase 7)
- IKBKB (inhibitor of nuclear factor kappa B kinase subunit beta)
- NFKB1 (nuclear factor kappa B subunit 1)
- CD247 (CD247 molecule)
- NCK1 (NCK adaptor protein 1)
- RIPK2 (receptor interacting serine/threonine kinase 2)
- RELA (RELA proto-oncogene, NF-kB subunit)
- MAP4K1 (mitogen-activated protein kinase kinase kinase kinase 1)
- IRF4 (interferon regulatory factor 4)
- CBLB (Cbl proto-oncogene B)
- MAP3K8 (mitogen-activated protein kinase kinase kinase 8)
- FYN (FYN proto-oncogene, Src family tyrosine kinase)
- ITPR1 (inositol 1,4,5-trisphosphate receptor type 1)
- PRKCQ (protein kinase C theta)
- GRAP2 (GRB2 related adaptor protein 2)
- CD3G (CD3 gamma subunit of T-cell receptor complex)
- NFATC2 (nuclear factor of activated T cells 2)
- ICOS (inducible T cell costimulator)
- LAT (linker for activation of T cells)
- GATA3 (GATA binding protein 3)
- CDC42 (cell division cycle 42)
- MAPK8 (mitogen-activated protein kinase 8)
- CD28 (CD28 molecule)
- NFATC1 (nuclear factor of activated T cells 1)
- WAS (WASP actin nucleation promoting factor)
- CHUK (component of inhibitor of nuclear factor kappa B kinase complex)
- PSTPIP1 (proline-serine-threonine phosphatase interacting protein 1)
- PLCG1 (phospholipase C gamma 1)
- CD3D (CD3 delta subunit of T-cell receptor complex)
- PTK2B (protein tyrosine kinase 2 beta)
- MAPK1 (mitogen-activated protein kinase 1)
- CARD11 (caspase recruitment domain family member 11)
- REL (REL proto-oncogene, NF-kB subunit)
- PTPN11 (protein tyrosine phosphatase non-receptor type 11)
- IL17A (interleukin 17A)
- PIK3R1 (phosphoinositide-3-kinase regulatory subunit 1)
- IL6 (interleukin 6)
- CCR5 (C-C motif chemokine receptor 5)
- PAK1 (p21 (RAC1) activated kinase 1)
- ATF2 (activating transcription factor 2)
- VIM (vimentin)
- VAV1 (vav guanine nucleotide exchange factor 1)
